pre-mRNA binding
Xenopus tropicalis, Gene Ontology annotations

Binding to a pre-messenger RNA (pre-mRNA), an intermediate molecule between DNA and protein that may contain introns and, at least in part, encodes one or more proteins. Introns are removed from pre-mRNA to form a mRNA molecule.

Identifier: GO:0036002
Parent terms: is a RNA binding
Child terms with annotated genes: pre-mRNA 5'-splice site binding (3); pre-mRNA 3'-splice site binding (4); pre-mRNA branch point binding (1); histone pre-mRNA stem-loop binding (2); pre-mRNA intronic binding (2)
Aspect: molecular function
Evidence codes: ISS sequence or structural similarity

Genes annotated directly (2):
- arglu1 (arginine and glutamate rich 1): enables, ISS
- rbm22 (RNA binding motif protein 22): enables, ISS

Further genes annotated to more specific terms (12):
- slbp (stem-loop histone mRNA binding protein)
- u2af1 (U2 small nuclear RNA auxiliary factor 1)
- prpf39.2 (PRP39 pre-mRNA processing factor 39 homolog, gene 2)
- LOC100487104
- sf1 (splicing factor 1)
- rbm24 (RNA binding motif protein 24)
- snrpc (small nuclear ribonucleoprotein polypeptide C)
- prpf39 (pre-mRNA processing factor 39)
- u2af2 (U2 small nuclear RNA auxiliary factor 2)
- zrsr2 (zinc finger (CCCH type), RNA binding motif and serine/arginine rich 2)
- rnpc3 (RNA binding region (RNP1, RRM) containing 3)
- slu7 (SLU7 homolog, splicing factor)
